# Nr6a1 (nuclear receptor subfamily 6, group A, member 1)

Organism: Mus musculus
Source: TransmiR v3, literature

Repressed microRNAs (1):
- mmu-mir-302a: feedback loop; PMID 24578347
